Transcription factor: CEBPZ (CCAAT enhancer binding protein zeta)
Species: Homo sapiens
Database: ChEA3, ARCHS4 co-expression library
Content: the 300 genes whose expression follows the factor's most closely across public RNA-seq samples

Co-expressed genes (300):
NPM1, L1TD1, SSB, TERF1, USP44, POLR3G, G3BP1, HSPD1, DDX21, VRTN, HHLA1, SLC16A1, TRIM71, SINHCAF, PSIP1, ZFP42, XRCC5, MSH2, PAICS, CRIPTO, PRPF40A, DNMT3B, RAN, SEPHS1, SERBP1,
ABCE1, WDHD1, SET, RSL1D1, SYNCRIP, CNMD, LIN28A, PHC1, U2SURP, EIF1AX, HELLS, CSE1L, APELA, TFAM, RPF2, HSP90AB1, HMMR, KIF20B, SUPT16H, EIF3M, CCT8, RPL39L, LDHB, EEF1E1, DDX18,
PUM3, UGP2, DPPA4, TARS1, NAA50, NANOG, NASP, ABHD12B, NOLC1, SSBP1, SLIRP, LARS1, SNRPF, JARID2, IPO5, MSH6, CCT5, PSMA2, NAA15, CCT6A, ZSWIM5, HMGB3, EIF5B, ZSCAN10, KNOP1,
EIF2S2P4, CDC25A, C13orf42, ZC3H15, NOP58, EIF3E, BCCIP, DCAF13, CBX3, SMC3, IGF2BP3, CCT4, DSCC1, PRDM14, GTPBP4, CYP2S1, ANKRD18CP, CDC6, SNRPD1, RRP15, TSR1, HNRNPC, EIF3A, LRPPRC, GPATCH4,
NOC3L, JADE1, TRMT10C, PPAT, PSMA4, SNRPG, HSPE1, CCT2, MTHFD2, LARP7, RRAS2, H2AZ1, SLC7A3, PAK1IP1, BUB1B, METAP2, ESF1, NAE1, CHEK1, SMARCC1, XPO1, SALL4, VRK1, RCC2, WDR75,
MCM3, NLN, MAD2L1, MCM10, NDC1, NR6A1, HMGB1, DBF4, BRIX1, RFC3, AASS, MDN1, TCP1, VASH2, FZD7, NIFK, SUMO1, HEATR1, SNRPD3, HNRNPA2B1, ARHGAP11A, GINS1, LYPLA1, CENPU, SKA3,
RBPMS2, RAD51AP1, DEK, POU5F1, CYCS, RPL35A, LYAR, HSPA8, HNRNPA1, PODXL, DTL, SMC2, CCDC59, MRPL3, DNA2, NUCLEOLIN, QSER1, BLM, SRSF10, RIF1, MRPL39, INTS13, BUB1, WBP2, SNRPB2,
EPRS1, WDR3, BEND3, BMS1, ADH5, RSL24D1, MRPL50, ABRACL, TIMCC, PARP1, RRP1B, GMNN, CDCA2, MPHOSPH10, MAK16, CDC123, DLGAP5, RARS1, EIF2S2, PUS7, NIP7, TENT5B, DENR, GOLT1B, PTMA,
CCNA2, LSM3, TTK, EXO1, MIS18A, ILF2, LIN28B, IGF2BP1, MRPL47, ZWILCH, NUDCD1, CACYBP, HAT1, SEMA6A, CLDN6, PA2G4, TMX1, RPS6, WDR12, PRKCI, IARS1, BCAT1, KPNB1, HAUS6, SRSF3,
SMC6, DDX46, NUDT21, PAWR, MRPS18C, POMP, LRRK1, GNL3, ORC1, MRPL13, USO1, LSM5, SRRM1, DESI2, DNAJC2, RFC1, DNAJA2, WDR43, ERCC6L, CECR2, IPO7, GRINA, GGCT, SRPK1, ZNF281,
NUP155, BEND4, TXLNG, NOL11, PSMD12, PSMA3, LRP10, AGPAT5, CHML, NARS1, PTGES3, NCAPG, NLGN4X, PFDN4, HNRNPF, HSPA9, BRCA2, RBBP8, CLSPN, SUMO2, ATIC, NAP1L1, ETF1, EIF2S1, RBM27,
SPDL1, RPS23, G3BP2, PPP1CC, TOM1L2, MCM4, ATP11C, LARP4, UTP20, AMD1, DKC1, NUDT15, CTPS1, BTF3, HDAC2, CDCA7L, HNRNPU, GTF2F2, NUP205, TDG, GART, SALL2, TGS1, NOL10, CD24
